chromosome, telomeric region
Nakaseomyces glabratus CBS 138, Gene Ontology annotations

The end of a linear chromosome, required for the integrity and maintenance of the end. A chromosome telomere usually includes a region of telomerase-encoded repeats the length of which rarely exceeds 20 bp each and that permits the formation of a telomeric loop (T-loop). The telomeric repeat region is usually preceded by a sub-telomeric region that is gene-poor but rich in repetitive elements. Some telomeres only consist of the latter part (for eg. D. melanogaster telomeres).

Identifier: GO:0000781
Parent terms: is a chromosomal region
Child terms with annotated genes: chromosome, subtelomeric region (12); chromosome, telomeric repeat region (13)
Aspect: cellular component
Evidence codes: IEA electronic annotation

Genes annotated directly (1):
- CAGL0E05720g: located in, IEA

Further genes annotated to more specific terms (24):
CAGL0C00473g CAGL0D02816g CAGL0F05621g CAGL0G06666g CAGL0I02222g CAGL0J01507g CAGL0J04444g CAGL0J07216g CAGL0J08030g CAGL0K06325g CAGL0K11440g CAGL0L07348g CAGL0L11198g CAGL0M00874g CAGL0M11220g HDA1 HHT1 HHT2 HHT3 HST1 HST2 RFA1 TBF1 YKU70
